Organism: Homo sapiens
Source: Orphanet rare diseases and associated genes

Associated genes (1):
- FOXG1 (forkhead box G1): role in the phenotype, PMID:23895774

Disease: FOXG1 syndrome due to 14q12 microdeletion
14q12 microdeletion syndrome is a recently described syndrome characterized by severe intellectual deficit, with a normal neonatal period, followed by a phase of regression at the age of 3-6 months.
Identifier: ORPHA:261144
Parent terms: is a Partial deletion of the long arm of chromosome 14 syndrome; is a FOXG1 syndrome
